Gene set: asic3
Organism: Homo sapiens
Source: Harmonizome dataset GeneRIF Biological Term Annotations
Set type: biological term
Association: gene-biological term associations from literature-supported statements describing functions of genes
Measurement: association by literature curation
acid sensing (proton gated) ion channel 3. This gene encodes a member of the degenerin/epithelial sodium channel (DEG/ENaC) superfamily. The members of this family are amiloride-sensitive sodium channels that contain intracellular N and C termini, two hydrophobic transmembrane regions, and a large extracellular loop, which has many cysteine residues with conserved spacing. The member encoded by this gene is an acid sensor and may play an important role in the detection of lasting pH changes. In addition, a heteromeric association between this member and acid-sensing (proton-gated) ion channel 2 has been observed as proton-gated channels sensitive to gadolinium. Alternatively spliced transcript variants have been described. [provided by RefSeq, Feb 2012] (NCBI Entrez Gene Database, 9311)

Genes (8):
ASIC1 DLG4 P2RX5 ASIC2 ASIC3 CXADR EPX CFTR
